Organism: Mus musculus
Source: MSigDB 2026.2.Mm, GO biological process

Members (9):
- Ccdc134 (coiled-coil domain containing 134)
- Cd300a (CD300A molecule)
- Cd300lf (CD300 molecule like family member F)
- Irf1 (interferon regulatory factor 1)
- Irf7 (interferon regulatory factor 7)
- Smad6 (SMAD family member 6)
- Smurf1 (SMAD specific E3 ubiquitin protein ligase 1)
- Smurf2 (SMAD specific E3 ubiquitin protein ligase 2)
- Tgfb1 (transforming growth factor, beta 1)

Set: GOBP_REGULATION_OF_MYD88_DEPENDENT_TOLL_LIKE_RECEPTOR_SIGNALING_PATHWAY
regulation of MyD88-dependent toll-like receptor signaling pathway
Exact source: GO:0034124
